Organism: Gallus gallus
Source: Gene Ontology annotations
Aspect: cellular component
Evidence codes: IEA electronic annotation

Genes annotated directly (1):
- KPNA2 (karyopherin subunit alpha 2): located in, IEA

GO term: host cell
A cell within a host organism. Includes the host plasma membrane and any external encapsulating structures such as the host cell wall and cell envelope.
Identifier: GO:0043657
Parent terms: is a host cellular component
